Organism: Pseudomonas aeruginosa PAO1
Source: Gene Ontology annotations
Aspect: biological process
Evidence codes: IBA biological aspect of ancestor; IDA direct assay; IEA electronic annotation

Genes annotated directly (3):
- oprB (porin B): involved in, IDA PMID:7768797; IEA; IBA
- PA4099 (hypothetical protein): involved in, IEA; IBA
- PA2291 (glucose-sensitive porin): involved in, IEA; IBA

Genes annotated directly: involved in, IEA (4):
- PA4113 (sugar efflux transporter)
- PA3187 (ABC transporter ATP-binding protein)
- PA1765 (hypothetical protein)
- PA2341 (maltose ABC transporter ATP-binding protein)

Further genes annotated to more specific terms (18):
- fruA (PTS system fructose-specific transporter subunit IIBC)
- fruI (PTS system fructose-specific transporter subunit FruI)
- glpF (glycerol uptake facilitator protein)
- PA0241 (major facilitator superfamily transporter)
- PA1051 (transporter)
- PA1682 (MFS metabolite transporter)
- PA2004 (hypothetical protein)
- PA2068 (major facilitator superfamily transporter)
- PA2322 (gluconate permease)
- PA3760 (N-acetyl-D-glucosamine phosphotransferase system transporter)
- PA3761 (N-acetyl-D-glucosamine phosphotransferase system transporter)
- PA4466 (phosphoryl carrier protein)
- pelC (pellicle/biofilm biosynthesis outer membrane protein PelC)
- pelG (pellicle/biofilm biosynthesis Wzx-like polysaccharide transporter PelG)
- pslD (biofilm formation protein PslD)
- ptsN (nitrogen regulatory IIA protein)
- ptsP (phosphoenolpyruvate-protein phosphotransferase PtsP)
- wzx (O-antigen translocase)

GO term: carbohydrate transport
The directed movement of carbohydrate into, out of or within a cell, or between cells, by means of some agent such as a transporter or pore. Carbohydrates are a group of organic compounds based of the general formula Cx(H2O)y.
Identifier: GO:0008643
Parent terms: is a transport
Child terms with annotated genes: oligosaccharide transport (3); polysaccharide transport (5); carbohydrate transmembrane transport (14)
